Organism: Homo sapiens
Source: ChEA3 tissue library, muscle
Content: genes co-expressed with the factor in samples of this tissue

Co-expressed genes (300):
PRR4, SRFBP1, CWF19L2, RBBP5, ZNF461, ZNF790, ZNF350, ZNF569, ZNF669, MTERF1, KLHL28, CDC40, ZCCHC4, ZNF551, CYP20A1, ZNF433, FGFR1OP2, THAP5, PAPOLG, FAM204A, UTP23, CWC22, PRPF18, NUP54, MYNN,
ZNF136, LAMTOR3, UBE2W, LYPLAL1, RPP30, SMIM8, TRMT11, ANAPC10, PIBF1, ZNF277, THUMPD2, TFB1M, ZNF394, ZNF649, ELP4, TVP23C, GEMIN2, ZNF227, ZNF615, ZNF484, ZFP30, MRPL50, CDKL3, ZNF565, KIN,
CCDC126, METTL25, NUP35, RSRC1, ZNF721, ZIM3, RP11-449H3.3, PNPLA8, ZBTB35, SIAH1, ZNF420, AHCTF1, HELQ, SPTY2D1, ZNF35, RNF13, NOC3L, CENPC, GTF2H2, ZNF654, KATNA1, FAM133B, ESCO1, GTF2B, CRBN,
PGGT1B, RSBN1L, ZNF570, ZNF17, MNAT1, LIN7C, ZZZ3, GIN1, FBXL13, ZNF573, UBE3D, CCDC7, INIP, SBNO1, ORC5, GTPBP10, NEK1, ARL14EP, ING3, CCDC66, METTL6, ECD, RAB33B, CSPP1, ERCC8,
MED21, CEBPZ, TGS1, MED6, MED7, ATF2, THAP6, CCDC59, ZNF644, METTL2A, NSMCE2, SWT1, SAMD8, FSBP, TAF4B, RP11-705C15.2, KIAA1586, C8orf76, ZNF613, PLEKHA3, PHAX, DBR1, BRIX1, ZNF226, CTD-2325A15.3,
FOXN2, MRPS18C, FANCM, NGDN, TBCCD1, EDRF1, MRPL42, MIGA1, CEP57L1, ANKAR, RBM7, SREK1IP1, FRG1HP, NPAT, TUBD1, SDCCAG8, MTPAP, CRIPT, CRNKL1, RLF, ZNF250, ZNF214, ZNHIT6, LSM8, GDAP2,
HUS1, TTC27, LIN52, SNIP1, ARID4A, ZNF44, RP11-1236K1.8, AC092798.2, KRIT1, SMU1, COMMD10, ARID4B, TEFM, CNIH4, TRNT1, ERCC6L2, RP11-365H23.1, FERRY3, CRYZL1, RFC1, KRR1, SCLT1, ZNF543, SUMO4, ZNF487,
LTN1, CLEC17A, PEX2, KDM5A, GPATCH11, CDKAL1, ZNF808, FRG2, POLK, GALK2, RPF2, KBTBD3, ZBTB11, ZNF10, TSNAX, LIPT1, TRIP11, LARP1B, RP11-632K20.7, ZNF583, LARP4, CEP44, DPH6, PTRH2, WDR20,
AL356053.1, RP11-161H23.10, ZNF568, SPATA7, CH17-472G23.2, NUP42, RBM48, CCDC146, RSBN1, DRC9, ZNF680, MITD1, HYCC2, CEP70, ZFX, PEX3, THAP1, GPBP1, CTDSPL2, SIRT1, CTC-287O8.1, TASP1, SRP19, XPA, ATP5PBP3,
LRIF1, CHM, ZNF510, SHLD3, PIK3C3, ZCCHC10, RBM41, TMEM161B, ZNF701, CRCP, DUSP11, TCP11L2, ZNF271P, DUSP19, MCPH1, FASTKD2, USP37, RP11-2J18.1, ZNF880, PSTK, CTD-2026D20.3, USP15, MAP3K13, TENT2, PUS10,
POFUT3, NLRP4, HAUS2, RP11-8L18.2, OSGEPL1, KIF27, ZNF791, SEC22A, ZNF304, CTC-512J14.5, ZNF559, GUSBP1, ZNF844, ZNF705EP, ZNF595, TLK2, DNAJC24, RRP15, LSM5, SPANXN3, ZSCAN4, NSUN6, FRG2B, TRIM49B, MLH3,
ZSCAN5DP, ZNF548, PRAMEF14, TRIM48, TRIM51, TRIM51HP, PRAMEF28P, CEP128, RFPL4B, PDCD10, RP11-60C6.5, PRAMEF20, LLPH, ZNF766, MORC3, ZNF805, SNRPD1, RP11-432M8.8, HNRNPCL2, RP11-60C6.6, THUMPD3, PRAMEF8, FAM90A28P, RWDD1, TRIM53CP

Transcription factor: ZNF14 (zinc finger protein 14)
